Organism: Saccharomyces cerevisiae S288C
Source: Gene Ontology annotations
Aspect: molecular function
Evidence codes: IBA biological aspect of ancestor; IEA electronic annotation; ISA sequence alignment; RCA reviewed computational analysis

Genes annotated directly (2):
- BUD16: enables, IEA; IBA; RCA (part of pyridoxal 5'-phosphate salvage; occurs in cytosol; has input pyridoxine; has input ATP(4-); has output hydron); RCA (part of pyridoxal 5'-phosphate salvage; occurs in cytosol; has input pyridoxal; has input ATP(4-); has output hydron); 2 more
- BUD17: enables, IEA; IBA; ISA PMID:9099727

GO term: pyridoxal kinase activity
Catalysis of the reaction: ATP + pyridoxal = ADP + pyridoxal 5'-phosphate.
Identifier: GO:0008478
Parent terms: is a kinase activity; is a phosphotransferase activity, alcohol group as acceptor
